Organism: Homo sapiens
Source: Rat Genome Database disease ontology annotations
Evidence codes: IAGP association of genotype and phenotype

Genes annotated directly (1):
- RRM2B (ribonucleotide reductase regulatory TP53 inducible subunit M2B): IAGP from OMIM; IAGP from ClinVar PMID:06; IAGP from ClinVar PMID:12859174; 3 more

Disease: Rod-Cone Dystrophy, Sensorineural Deafness, and Fanconi-Type Renal Dysfunction
Identifier: DOID:9004658
Synonyms: RCDFRD
Parent terms: is a cone-rod dystrophy; is a sensorineural hearing loss; is a Fanconi syndrome
